Organism: Homo sapiens
Source: Harmonizome dataset DGIdb Drug Targets 2026
Set type: drug
Association: protein-drug associations by data aggregation and curation
Measurement: association by data aggregation

Genes (12):
PIK3R5, PIK3R3, PTEN, PIK3R2, PIK3R1, ATM, PIK3CD, PIK3CB, PIK3CG, PIK3CA, BRAF, TP53

Gene list: AZD6482
Link: https://dgidb.org/results?searchType=drug&searchTerms=AZD6482
